HMDB Metabolites of Enzymes
Organism: Homo sapiens
Source: Harmonizome
Biomolecular interactions between metabolites and proteins, such as processing enzymes, curated from literature

DAO, L3HYPDH (D-Proline; The D-enantiomer of proline. (Chemical Entities of Biological Interest Ontology, CHEBI_16313))
AKR1C4, AKR1D1, CYP27A1 (7a,12a-Dihydroxy-5b-cholestan-3-one)
ACHE, BCHE, CYP2D6, CYP3A4 (Rivastigmine)
SLC15A1, SLC15A2, SLC22A5 (Cefixime)
CYP3A4, GSTA1, GSTA2 (Busulfan)
CDIPT, CDS1, CDS2, PGS1 (CDP-DG(18:1(9Z)/16:0))
CYP2C19, SCN5A (Ethotoin)
ADRB1, ADRB2, CYP2D6, CYP3A4 (Bisoprolol; A secondary amine that has formula C18H31NO4. (Chemical Entities of Biological Interest Ontology, CHEBI_3127))
NOXO1 (Ecabet)
ALOX12 (12(S)-HPETE; The (S)-enantiomer of 12-HPETE. (Chemical Entities of Biological Interest Ontology, CHEBI_15626))
ACAD8, HSD17B4, RDH13 (3a,7a,12a,24-Tetrahydroxy-5b-cholestanoyl-CoA)
SCN5A (Prilocaine; An amide-type local anaesthetic in which N-propyl-DL-alanine and 2-methylaniline have combined to form the amide bond. (Chemical Entities of Biological Interest Ontology, CHEBI_8404))
ALDH2, CYP2C9, CYP2E1, CYP3A4, CYP3A5, DBH (Disulfiram; An organic disulfide that is 1,1'-[disulfanediylbis(carbonothioylimino)]diethane substituted by ethyl groups at the N atom. An EC 1.2.1.3 [aldehyde dehydrogenase (NAD+)] inhibitor, it is used as an alcohol deterrent. (Chemical Entities of Biological Interest Ontology, CHEBI_4659))
AKR1A1 (Adipate semialdehyde)
OPRD1, OPRK1, OPRM1 (Nalbuphine; An organic heteropentacyclic compound that has formula C21H27NO4. (Chemical Entities of Biological Interest Ontology, CHEBI_7454))
ACHE, BCHE, CHRNA2 (Decamethonium; A quaternary ammonium ion that is a depolarising muscle relaxant whose structure comprises a decane-1,10-diamine core in which each amino group carries three methyl substituents. (Chemical Entities of Biological Interest Ontology, CHEBI_41934))
ADRB1 (Practolol)
COQ2 (4-Hydroxy-3-polyprenylbenzoate; A member of the class of benzoates obtained by deprotonation of the carboxy group of any 4-hydroxy-3-polyprenylbenzoic acid; major species at pH 7.3. (Chemical Entities of Biological Interest Ontology, CHEBI_78396))
ENPP2 (LysoPE(0:0/20:0))
ECHS1, EHHADH, HADH, HADHA (3-Hydroxybutyryl-CoA)
CYP1A2, CYP3A4 (Imiquimod; An imidazoquinoline that has formula C14H16N4. (Chemical Entities of Biological Interest Ontology, CHEBI_36704))
OPRM1 (Anileridine)
GLB1, LCT, ST3GAL5 (Ganglioside GA1 (d18:1/26:1(17Z)))
ENPP2 (LysoPE(20:1(11Z)/0:0))
KCNJ1, PTGS1 (Minoxidil; A pyrimidine N-oxide that is pyrimidine-2,4-diamine 3-oxide substituted by a piperidin-1-yl group at position 6. (Chemical Entities of Biological Interest Ontology, CHEBI_6942))
ARSA, COMT (Micafungin)
APOH, CRLS1, LCLAT1 (CL(20:2(11Z,14Z)/18:2(9Z,12Z)/18:2(9Z,12Z)/18:1(11Z)))
ACE2 (Apelin-13)
CYP1A2, CYP2D6, DRD1, DRD2, HTR2A, SLC22A1 (Thiothixene)
DDO (D-Aspartic acid; The D-enantiomer of aspartic acid. (Chemical Entities of Biological Interest Ontology, CHEBI_17364))
